Organism: Homo sapiens
Source: Harmonizome dataset GO Biological Process Annotations 2015
Set type: biological process

Genes (230):
ACACB ADRB1 ADRB2 ADRB3 AFG3L2 AGRN AGT AKAP6 ANAPC2 ANKRD26 APOE APP ARHGAP4 ARX ATP8A2 ATRN ATXN2 BARHL2 BASP1 BBS2 BBS4 BCL2 BCL2L11 BDNF BMP10
BMP4 BMPR2 CACNA1C CACNA2D2 CAPN3 CARM1 CAV3 CCNB1 CDH4 CDK1 CDK5 CDK5R1 CDKL3 CDKL5 CELF1 CHD7 COL14A1 CREB1 CSF1 CTTN CXCL12 DCC DIO3 DNM2 DRAXIN
DRD2 DRD3 DSCAM DUSP6 ERBB4 FGF13 FGF2 FGF20 FGF8 FGF9 FGFR1 FGFR2 FGFR3 FLVCR1 FN1 FOXC1 FOXC2 FOXS1 FTO FXN GAL GAMT GATA4 GATA6 GDF5
GH1 GHR GHRH GHRHR GHRL GHSR GJA1 GJD4 GOLGA4 GPAM GPAT4 GPR21 GSK3A GSK3B HDAC2 HDAC3 HEY2 HLX HNF1B HOPX HSF1 HTRA2 IGF1 IKZF1 IL7
ILK INSR ISLR2 IST1 LATS2 LEP LGMN LIMK1 LMTK1 LPAR3 MACF1 MAEL MAP1B MAPT MBD5 MEF2C MEGF8 MEN1 MGLL MKKS MSTN MT3 MUSK MYH6 MYOD1
NCOR1 NDEL1 NGF NIPBL NKD1 NKX2-5 NKX6-1 NOG NOTCH1 NPPC NPY1R NRCAM NRK NRP1 NTN1 NTRK3 OMG PAFAH1B1 PI16 PIK3CA PLAC8 PLCB1 PLXNA3 PLXNA4 POR
POU1F1 POU3F2 PPIB PRL PRLH PROX1 PTCH1 PTEN PTK2 PTPN11 RAB11A RAG2 RAI1 RBP4 RBPJ RND2 RNF6 RPS6KB1 RTN4 SASH3 SAV1 SEMA3A SEMA3F SEMA4D SEMA4F
SEMA5A SEMA7A SERP1 SFRP1 SFRP2 SFRP5 SGPL1 SIX1 SIX4 SLC6A3 SLC6A4 SLIT1 SLIT2 SOD1 SOX15 SPART SPP1 SPR SPTBN4 SRF STAT3 STAT5A STAT5B STC2 STK3
STK4 STRA8 TBX2 TBX20 TBX5 TCF7L2 TGFBR2 TNFRSF12A TNKS2 TNR TP73 TRPV2 TTL TWF2 ULK1 ULK2 VEGFA WDR36 WNT10B WNT2 WNT3 WNT3A WNT5A WT1 WWC1
WWC2 WWC3 YAP1 YBX3 ZP3

Gene set: regulation of developmental growth
Any process that modulates the frequency, rate or extent of developmental growth. (Gene Ontology, GO_0048638)
Link: http://amigo.geneontology.org/amigo/term/GO:0048638
